DisGeNET Gene-Disease Associations
Organism: Homo sapiens
Source: Harmonizome
Gene-disease associations sourced from curated repositories, GWAS catalogues, animal models and the scientific literature

Descemet'S Membrane Fold: COL8A2
Episodic Pain Syndrome: SCN10A, SCN11A, TRPA1
Air Cyst: IFNG, IFNGR1, IL12RB1, STAT3
Chronic Epididymitis: LEP
Placental Malformation: ABCA1, DDX11
Pure Gonadal Dysgenesis: DHH, NR5A1, PGD, SRY
Lewis-Sumner Syndrome: PMP22
Nonprogressive Restrictive External Ophthalmoplegia: TUBB3
  Nonprogressive restriction of movement of the external ocular muscles such that the eyes of affected individuals are partially or completely fixed in a strabismic position. Residual eye movements are significantly limited. (Human Phenotype Ontology, HP_0007831)
Episodic Quadriplegia: ATP1A2, ATP1A3
  Intermittent episodes of paralysis of all four limbs. (Human Phenotype Ontology, HP_0200072)
Pulmonary Fat Embolism: CRISPLD2, FPR2, HSH2D, KDR, REN, VEGFA
Emotional Impulsivity: SLC6A4
Complete Congenital Stationary Night Blindness: CACNA1F, GPR179, GRM6, LRIT3, NYX, TRPM1
Pericardial Thickening: CRP
Benign Concentric Annular Macular Dystrophy: CRX, IMPG1, PLA2G7
Meningeal Gliomatosis: PTEN
Hypodontia Oligodontia With Orofacial Cleft: ARHGAP15, CACNA1S, FOXP1, NOL11, WNT10A
Bronchopulmonary Sequestration: DICER1, FLCN, ICAM1, ITGAM, WT1
  The presence of microscopic cystic masses of nonfunctioning pulmonary tissue that lack an obvious communication with the tracheobronchial tree. (Human Phenotype Ontology, HP_0010960)
Nutritional Steatitis: BICD2, SGPP2
Congenital Anomaly Of Ischium: SLC20A2
Beta-Knossos-Thalassemia: HBB
Chronic Mesenteric Ischemia: SMN1, SMN2
Newfoundland Rod-Cone Dystrophy: RLBP1
Temporomandibular Ankylosis: LMNA, ZMPSTE24
Lumbar Spondylosis: ESR1, IL1B, PTH, VDR
Low Grade Gastric Intraepithelial Neoplasia: GATA4, GATA5
Plasma Cell Myeloma/Plasmacytoma: ZAP70
Nightmare Disorder: CALR, CYP2D6, REM1, UNG
Nonprogressive/Congenital: CACNA1A, ITPR1, ZNF592
Congenital Palmoplantar Keratodermia: SMARCAD1
Necrotizing Vasculitis: HLA-DRB1, MPO, PREP, PRTN3
